Organism: Danio rerio
Source: Alliance of Genome Resources curated wild-type expression
Aspect: zebrafish anatomy

Genes expressed here (35):
- adcyap1b (adenylate cyclase activating polypeptide 1b): (Adult, immunohistochemistry) PMID:29535004
- creb1a (cAMP responsive element binding protein 1a): (Adult, immunohistochemistry) PMID:17531969
- cyp19a1b (cytochrome P450 family 19 subfamily A member 1b): (Adult, RNA in situ) PMID:15474538
- dre-mir-153a (microRNA 153a): (Larval:Day 5, RNA in situ) PMID:17711588; (Adult, RNA in situ) PMID:17711588
- dre-mir-221 (microRNA 221): (Larval:Day 5, RNA in situ) PMID:17711588; (Adult, RNA in situ) PMID:17711588
- dre-mir-222 (microRNA 222): (Adult, RNA in situ) PMID:17711588; (Larval:Day 5, RNA in situ) PMID:17711588
- fosab (Fos proto-oncogene, AP-1 transcription factor subunit b): (Adult, RNA in situ) PMID:29021890
- gad1b (glutamate decarboxylase 1b): (Adult, RNA in situ) PMID:19673006
- grm1a (glutamate metabotropic receptor 1a): (Adult, RNA in situ) PMID:23047810
- grm5a (glutamate metabotropic receptor 5a): (Larval:Day 5, RNA in situ) PMID:23047810; (Adult, RNA in situ) PMID:23047810; 1 more
- grm5b (glutamate metabotropic receptor 5b): (Adult, RNA in situ) PMID:23047810; (Larval:Day 5, RNA in situ) PMID:23047810; 1 more
- grm7p: (Larval:Day 5, RNA in situ) PMID:23047810
- grm8a (glutamate metabotropic receptor 8a): (Adult, RNA in situ) PMID:35769333
- grm8b (glutamate metabotropic receptor 8b): (Adult, RNA in situ) PMID:35769333
- hcn2b (hyperpolarization activated cyclic nucleotide gated potassium and sodium channel 2b): (Adult, RNA in situ) PMID:40962048
- htr1aa (5-hydroxytryptamine receptor 1A a): (Adult, RNA in situ) PMID:18839395
- htr1d (5-hydroxytryptamine receptor 1D): (Adult, RNA in situ) PMID:18839395
- kiss1ra (KISS1 receptor a): (Adult, immunohistochemistry) PMID:31471710
- lrrtm4l1 (leucine rich repeat transmembrane neuronal 4 like 1): (Adult, RNA in situ) PMID:40183503
- maoa (monoamine oxidase a): (Adult, RNA in situ) PMID:16917825
- mtbl (metallothionein-B-like): (Adult, RNA in situ) PMID:26571427
- mtnr1ba (melatonin receptor type 1Ba): (Adult, RNA in situ) PMID:19966231
- or30bu1 (odorant receptor, family 30, subfamily BU, member 1): (Adult, RNA in situ) PMID:36944644
- pgr (progesterone receptor): (Adult, immunohistochemistry) PMID:22140581
- pin1 (peptidylprolyl cis/trans isomerase, NIMA-interacting 1): (Adult, immunohistochemistry) PMID:28426725
- pink1 (PTEN induced kinase 1): (Adult, immunohistochemistry) PMID:20600915
- prkcab (protein kinase C, alpha, b): (Larval:Day 5, RNA in situ) PMID:29341136; (Larval:Protruding-mouth, RNA in situ) PMID:29341136
- prkcbb (protein kinase C, beta b): (Larval:Protruding-mouth, RNA in situ) PMID:29341136; (Larval:Day 5, RNA in situ) PMID:29341136
- prkcg (protein kinase C, gamma): (Larval:Day 5, RNA in situ) PMID:29341136
- prom1a (prominin 1a): (Adult, RNA in situ) PMID:23723983
- septin3 (septin 3): (Adult, RNA in situ) PMID:28261064
- septin5a (septin 5a): (Adult, RNA in situ) PMID:28261064
- septin5b (septin 5b): (Adult, RNA in situ) PMID:28261064
- septin8a (septin 8a): (Adult, RNA in situ) PMID:28414113
- setd5 (SET domain containing 5): (Adult, RNA in situ) PMID:36613611

Structure: diffuse nucleus inferior lobe
Diencephalic nucleus which is part of the inferior lobe of the hypothalamus and consists of masses of small cells presumably migrated from the periventricular cell masses. From Neuroanatomy of the Zebrafish Brain.
Identifier: ZFA:0000193
Synonyms: diffuse nuclei; DIL
Parent terms: is a diencephalic nucleus; part of inferior lobe
